sensitizer
Homo sapiens, Harmonizome dataset GeneRIF Biological Term Annotations

Set type: biological term
Association: gene-biological term associations from literature-supported statements describing functions of genes
Measurement: association by literature curation

Genes (11):
- AR (androgen receptor)
- BIRC2 (baculoviral IAP repeat containing 2)
- IFNA2 (interferon alpha 2)
- IL6 (interleukin 6)
- IRF9 (interferon regulatory factor 9)
- MIR29A (microRNA 29a)
- SLC30A8 (solute carrier family 30 member 8)
- TGM2 (transglutaminase 2)
- TNFSF10 (TNF superfamily member 10)
- TP53 (tumor protein p53)
- XIAP (X-linked inhibitor of apoptosis)
